Cell type: SN GATA3-PVALB GABA, allen brain
Species: Homo sapiens
Database: Human Reference Atlas ASCT+B tables
Located in: substantia nigra
Organ: allen brain
References: https://doi.org/10.64898/2025.12.15.694515

Gene markers (4):
GATA2-AS1, KIZ-AS1, LINC01060, LINC01202
